Organism: Danio rerio
Source: FishEnrichr library GO Biological Process GeneRIF
Set type: genes linked to the term through PubMed papers that mention both

Genes (22):
- 192346
- ctnnb1 (catenin beta 1)
- dmd (dystrophin)
- dre-mir-19b (microRNA 19b)
- en2a (engrailed homeobox 2a)
- fn1a (fibronectin 1a)
- gata5 (GATA binding protein 5)
- hand2 (heart and neural crest derivatives expressed 2)
- hey2 (hes related family bHLH transcription factor with YRPW motif 2)
- igf2b (insulin like growth factor 2b)
- mespba (mesoderm posterior ba)
- mkxa (mohawk homeobox a)
- mstna (myostatin a)
- mstnb (myostatin b)
- myod1 (myogenic differentiation 1)
- nfixa (nuclear factor I/Xa)
- ripply1 (ripply transcriptional repressor 1)
- smarca4a (SWI/SNF related BAF chromatin remodeling complex subunit ATPase 4a)
- sox6 (SRY-box transcription factor 6)
- tbx16l (T-box transcription factor 16, like)
- wwtr1 (WW domain containing transcription regulator 1)
- yap1 (Yes1 associated transcriptional regulator)

Gene set: negative regulation of striated muscle tissue development (GO:0045843)
